Organism: Mus musculus
Source: CellMarker 2.0
Tissue: Embryonic brain
Condition: normal

Marker genes (1):
- Eomes (eomesodermin): experiment (PMID 30770253)

Cell type: Intermediate progenitor cell, Embryonic brain
Papers: Multimodal Single-Cell Analysis Reveals Physiological Maturation in the Developing Human Neocortex. Neuron 2019 (PMID 30770253)
